# RNA polymerase I complex

Organism: Drosophila melanogaster
Source: Gene Ontology annotations
Aspect: cellular component
Evidence codes: IBA biological aspect of ancestor; IEA electronic annotation; ISS sequence or structural similarity; NAS non-traceable author statement

RNA polymerase I, one of three nuclear DNA-directed RNA polymerases found in all eukaryotes, is a multisubunit complex; typically it produces rRNAs. Two large subunits comprise the most conserved portion including the catalytic site and share similarity with other eukaryotic and bacterial multisubunit RNA polymerases. The remainder of the complex is composed of smaller subunits (generally ten or more), some of which are also found in RNA polymerase III and others of which are also found in RNA polymerases II and III. Although the core is competent to mediate ribonucleic acid synthesis, it requires additional factors to select the appropriate template.

Genes annotated directly (13):
- CG11076 (uncharacterized protein): part of, ISS PMID:38287926
- Polr1A (RNA polymerase I subunit A): part of, NAS PMID:33274328; ISS; IBA
- Polr1B (RNA polymerase I subunit B): part of, NAS PMID:33274328; ISS; IBA
- Polr1C (RNA polymerase I and III subunit C): part of, NAS PMID:33274328; ISS; IBA
- Polr1D (RNA polymerase I and III subunit D): part of, NAS PMID:33274328; ISS; IBA
- Polr1E (RNA polymerase I subunit E): part of, NAS PMID:33274328; IBA
- Polr1F (RNA polymerase I subunit F): part of, NAS PMID:33274328; ISS; IBA
- Polr1H (RNA polymerase I subunit H): part of, NAS PMID:33274328; ISS; IBA
- Polr2E (RNA polymerase II, I and III subunit E): part of, NAS PMID:33274328; ISS; IBA
- Polr2F (RNA polymerase II, I and III subunit F): part of, NAS PMID:33274328; ISS; IBA
- Polr2H (RNA polymerase II, I and III subunit H): part of, NAS PMID:33274328; ISS; IBA; IEA
- Polr2K (RNA polymerase II, I and III subunit K): part of, NAS PMID:33274328; ISS; IBA
- Polr2L (RNA polymerase II, I and III subunit L): part of, NAS PMID:33274328; ISS; IBA

Identifier: GO:0005736
Synonyms: DNA-directed RNA polymerase I complex
Parent terms: is a DNA-directed RNA polymerase complex; is a nuclear protein-containing complex; part of nucleolus
